# Synthesis of PIPs at the Golgi membrane

Organism: Rattus norvegicus
Source: Reactome, Enrichment Map gene sets
Note: members projected from human orthologs

Genes (17):
- Pik3c2g (phosphatidylinositol-4-phosphate 3-kinase, catalytic subunit type 2 gamma)
- Vac14 (VAC14 component of PIKFYVE complex)
- Fig4 (FIG4 phosphoinositide 5-phosphatase)
- Pik3c3 (phosphatidylinositol 3-kinase, catalytic subunit type 3)
- Pik3r4 (phosphoinositide-3-kinase, regulatory subunit 4)
- Pi4k2b (phosphatidylinositol 4-kinase type 2 beta)
- Arf1 (ARF GTPase 1)
- Inpp5e (inositol polyphosphate-5-phosphatase E)
- Arf3 (ARF GTPase 3)
- Pikfyve (phosphoinositide kinase, FYVE-type zinc finger containing)
- Pi4kb (phosphatidylinositol 4-kinase beta)
- Tpte2 (transmembrane phosphoinositide 3-phosphatase and tensin homolog 2)
- Ocrl (OCRL, inositol polyphosphate-5-phosphatase)
- Sacm1l (SAC1 like phosphatidylinositide phosphatase)
- Pi4ka (phosphatidylinositol 4-kinase alpha)
- Pik3c2a (phosphatidylinositol-4-phosphate 3-kinase, catalytic subunit type 2 alpha)
- Pi4k2a (phosphatidylinositol 4-kinase type 2 alpha)

Identifier: 10186065
